Organism: Homo sapiens
Source: Harmonizome dataset DrugBank Drug Targets
Set type: drug
Association: protein-drug associations by manual literature curation
Measurement: association by literature curation

Genes (8):
- CYP3A4 (cytochrome P450 family 3 subfamily A member 4)
- CACNA2D1 (calcium voltage-gated channel auxiliary subunit alpha2delta 1)
- CACNA2D2 (calcium voltage-gated channel auxiliary subunit alpha2delta 2)
- CACNB2 (calcium voltage-gated channel auxiliary subunit beta 2)
- CACNA1S (calcium voltage-gated channel subunit alpha1 S)
- CACNA1H (calcium voltage-gated channel subunit alpha1 H)
- CACNA1D (calcium voltage-gated channel subunit alpha1 D)
- CACNA1C (calcium voltage-gated channel subunit alpha1 C)

Set: Isradipine
Link: http://www.drugbank.ca/drugs/DB00270
